# RHOXF1 (Rhox homeobox family member 1)

Organism: Homo sapiens
Source: ChEA3 tissue library, heart
Content: genes co-expressed with the factor in samples of this tissue

Co-expressed genes (300):
GPX5, DCST2, EMC10, PTH1R, OR2H2, ZFP36L1, GFY, TMEM74B, SORCS3, RIMBP2, COL11A2, DMRTC1, CRHR1, NPFFR2, SHD, PNMA3, PPFIA4, REEP6, ATP6V1G2, DUSP8P1, ENTREP1, CGB7, RXRG, COL22A1, STRCP1,
LPCAT4, RPL7P61, ATP5F1AP8, HPSE2, TMEM121B, RP11-554D14.2, BNIP3P1, TAFA4, RP5-981L23.2, SLC25A41, CASP9, VPREB3, SMIM45, FAM162A, CTD-2213F21.1, RSPO3, KISS1R, MNMIP1, NTF4, ATP1B2, UQCRBP1, GDF1, ODAM, HS6ST2, RP11-76H14.2,
RALYL, ASPNAT, TARDBPP2, SDR9C7, REM2, ADRA2B, LL0XNC01-131B10.2, KCNN1, ATP2B3, UNCX, OVGP1, SEPTIN12, STX16-NPEPL1, AC024937.6, OGDHL, VWDE, UNC5CL, ZNF467, DNAI1, RPL31P49, BMP7, GOLGA6A, RP11-254G11.1, PRMT8, CNNM1,
PASD1, DKKL1, RP1-140J1.4, SMTNL2, PRRT4, GATA4, EMILIN2, PTH2, GOLGA6D, AC108059.1, HK2P1, ESPNP, FUT5, RP11-216L13.17, TNFRSF19, PITX3, PRDM12, SRCIN1, GIPR, CTB-60B18.22, KCNC3, TPRN, OPRL1, HK2, GAPDHP25,
KLHDC3, ADCY8, PFKP, CACNA1H, ANP32AP1, GUCY2D, KAT2A, ARHGAP45, ALDH4A1, KCNQ5, RPL7AP33, KLHL14, KCNIP4, RTN4RL1, RP11-697E2.12, C16orf96, SGPP2, RHBDL1, HID1, HGFAC, LYZL4, C19orf67, ADAM11, LDHAP5, PABPN1,
OR13J1, WDR45BP1, AC026954.6, AP000344.4, RPSAP44, ZKSCAN8P1, WNT11, RP1-128O3.6, LA16C-60G3.8, CRACR2B, LRFN1, DNAJB2, USH1G, RSPH14, SOX12, HNRNPCP4, AKAP8L, RP1-278E11.3, TMEM31, RP11-420H19.3, PRRT1, RPL5P26, PSAPL1, HAPLN2, TIMM8BP2,
RHOT2, RP11-554D14.4, EBF4, GGA2, EFNB3, MAGEF1, ZNF603P, LTK, MASP1, SEM1P1, PDK1, CTB-60B18.23, ATP1A1, RP3-403A15.1, MMP15, SAMD1, PNMA8A, PRR36, GPI, SAMD10, UNC79, ALOX12B, RP11-428P16.2, UBE2L6, RP11-730G20.2,
GAPDHP21, RP11-326C3.4, LBH, CFAP96, PBX2, NAT14, GABBR1, SYNGR1, EVL, RP11-324J13.1, SLC35F3, TRMU, CLDN9, LGI2, HNRNPKP4, PAQR6, HDAC5, DHRS13, NPM1P47, TLE6, SLC30A3, STK26, RPS4XP22, DDX50P2, GPSM1,
IL17REL, TPI1, RBM38, MATCAP1, TSC22D1, RBBP4P3, MDK, LINGO1, ZMAT4, NKPD1, SPSB4, ALDOA, HCN4, RP11-766H1.1, CLCNKB, OTOGL, MYH6, SOX8, HAND2, DRD3, FAM131C, ATP5F1EP2, COX6CP16, PGK1, RP11-64K12.1,
PTOV1, RPL9P28, EPHB3, RP11-364B14.3, DHDH, HES4, TRAPPC6A, SNTA1, PCDHA2, HEY2, SORCS1, CCER2, TEKT2, SCRN2, H3P44, GAPDHP71, PCDHAC2, C1QL1, MAT1A, SH2B1, MGAT3, TMEM141, PRKAR1B, ADAMTS13, ARMC10P1,
RPS2P4, IGSF3, VCAM1, ANP32D, TGIF2, TBX21, KIAA0319, ATP5MC2P4, RP11-366M4.6, RCOR2, CTC-435M10.3, AGER, FOXP4, NFKBIL1, PWWP2B, BNIP3, MAN1C1, PRDX2, PLAAT1, SLC25A31, ACSF2, RPL4P2, EXTL3, FO538757.1, REPIN1,
CELF5, SHC2, TMEM240, OBSL1, LRRC75B, COL2A1, C20orf96, GAPDHP38, CERS1, YJEFN3, AGAP3, OR7E11P, RABL6, NLGN3, ZKSCAN8P2, PGAM1P10, ZBTB12, PRRT2, FBXO44, PPP1R16A, SREBF2, TEKT5, PRDX2P2, PGGT1BP1, PCSK4
